Organism: Homo sapiens
Source: miEAA, NPInter precursor

microRNAs (3):
- hsa-mir-137
- hsa-mir-148a
- hsa-mir-148b

microRNA set: RP11-2E17.1
